Organism: Drosophila melanogaster
Source: Alliance of Genome Resources curated wild-type expression

Genes expressed here (2):
- Met (Methoprene-tolerant): (wandering third instar larval stage, in situ reporter) PMID:28522854
- sca (scabrous): (third instar larval stage, in situ reporter) PMID:15525663

Structure: lobula anlage
Anlage of the embryo/larva that is the precursor to the adult lobula.
Identifier: FBbt:00001944
Synonyms: larval lobula
Parent terms: is a anlage; is a anterior ectoderm derivative; part of embryonic/larval optic lobe
